GO term: cytochrome-c oxidase activity
Species: Rattus norvegicus
Database: Gene Ontology annotations
Description: Catalysis of the reaction: 4 Fe(II)-[cytochrome c] + O2 + 8 H+(in) = 4 Fe(III)-[cytochrome c] + 2 H2O + 4 H+(out).
Identifier: GO:0004129
Synonyms: cytochrome c oxidase activity
Parent terms: is a electron transfer activity; is a proton transmembrane transporter activity; is a oxidoreduction-driven active transmembrane transporter activity; is a oxidoreductase activity, acting on a heme group of donors; is a active monoatomic ion transmembrane transporter activity
Aspect: molecular function
Evidence codes: IBA biological aspect of ancestor; IDA direct assay; IEA electronic annotation; ISO sequence orthology; ISS sequence or structural similarity; TAS traceable author statement

Genes annotated directly (8):
- Cox5a (cytochrome c oxidase subunit 5A): enables, TAS PMID:2544858; IDA PMID:7601105
- Cox5b (cytochrome c oxidase subunit 5B): enables, TAS PMID:8206867
- Cox6a2 (cytochrome c oxidase subunit 6A2): enables, TAS PMID:8144025
- Cox7a1 (cytochrome c oxidase subunit 7A1): contributes to, ISO
- mt-Co1 (cytochrome c oxidase I, mitochondrial): contributes to, ISS; IBA; IEA; ISO | enables, IEA; ISS; ISO
- mt-Co2 (cytochrome c oxidase II, mitochondrial): contributes to, ISS; IBA; IEA; ISO | enables, IEA; ISS
- mt-Co3 (cytochrome c oxidase III, mitochondrial): contributes to, IBA | enables, IEA; ISS
- Surf1 (SURF1, cytochrome c oxidase assembly factor): enables, ISO
